# cfa-miR-8822

Organism: Canis lupus familiaris
Source: miRDB v6.0
Method: targets predicted by MirTarget, scored from 50 to 100; a score above 80 is most likely real

Predicted targets, score 80 to 90 (19):
- COQ4 (coenzyme Q4)
- ESCO1 (establishment of sister chromatid cohesion N-acetyltransferase 1)
- FHL5 (four and a half LIM domains 5)
- G6PC1 (glucose-6-phosphatase catalytic subunit 1)
- GALNT15 (polypeptide N-acetylgalactosaminyltransferase 15)
- GOLGA7 (golgin A7)
- GPR107 (G protein-coupled receptor 107)
- LINGO4 (leucine rich repeat and Ig domain containing 4)
- LOC484309 (leukocyte immunoglobulin-like receptor subfamily A member 6)
- PACS1 (phosphofurin acidic cluster sorting protein 1)
- PHKB (phosphorylase kinase regulatory subunit beta)
- PRRX1 (paired related homeobox 1)
- SF3A3 (splicing factor 3a subunit 3)
- SIX4 (SIX homeobox 4)
- TMEM167B (transmembrane protein 167B)
- TRIAP1 (TP53 regulated inhibitor of apoptosis 1)
- UNC13B (unc-13 homolog B)
- XDH (xanthine dehydrogenase)
- ZMYM2 (zinc finger MYM-type containing 2)

Predicted targets, score 90 to 100 (9):
- PRELID3B (PRELI domain containing 3B)
- LOC611401 (plasmanylethanolamine desaturase)
- CNOT6 (CCR4-NOT transcription complex subunit 6)
- RHOA (ras homolog family member A)
- TATDN1 (TatD DNase domain containing 1)
- ARMC1 (armadillo repeat containing 1)
- PLCB4 (phospholipase C beta 4)
- FBXW7 (F-box and WD repeat domain containing 7)
- ARHGEF6 (Rac/Cdc42 guanine nucleotide exchange factor 6)

Transcript models since retired from RefSeq, score 80 or more (50):
XM_014118624, XM_014118158, XM_014113710, XM_549041, XM_014109359, XM_005619691, XM_014111841, XM_546269, XM_014117830, XM_014117829, XM_014106739, XM_005626766, XM_005626765, XM_014118623, XM_005625239, XM_005627915, XM_014118621, XM_005627920, XM_014118435, XM_014111840, XM_005615254, XM_014117831, XM_014117836, XM_005633317, XM_005619241,
XM_005629339, XM_014111715, XM_014111717, XM_850280, XM_014108287, XM_014119703, XM_014112244, XM_014118865, XM_014118159, XM_014118432, XM_005626768, XM_005624676, XM_005626172, XM_005627914, XM_005626285, XM_014111716, XM_005626767, XM_005623475, XM_014111714, XM_014117833, XM_014117495, XM_014118437, XM_005628798, XM_005632310, XM_005630824
